lysosomal microautophagy (GO:0016237)
Saccharomyces cerevisiae, YeastEnrichr library GO Biological Process 2018

Set type: genes annotated to a Gene Ontology biological process

Genes (50):
- SWH1 (oxysterol-binding protein related protein SWH1)
- KES1 (oxysterol-binding protein KES1)
- ATG7 (Atg7p)
- VAM6 (Vam6p)
- VTC1 (Vtc1p)
- VTC3 (vacuolar transporter chaperone)
- VPS33 (tethering complex ATP-binding subunit VPS33)
- ATG17 (protein kinase regulatory subunit ATG17)
- ATG11 (autophagy protein ATG11)
- VPS30 (beclin 1)
- ATG14 (Atg14p)
- TRS85 (Trs85p)
- HSV2 (phosphatidylinositol-3,5-bisphosphate binding protein HSV2)
- PEP4 (proteinase A)
- HES1 (oxysterol-binding protein related protein HES1)
- ATG12 (Atg12p)
- ATG1 (serine/threonine protein kinase ATG1)
- ATG13 (serine/threonine protein kinase regulatory subunit ATG13)
- VAM7 (Vam7p)
- SLM4 (Slm4p)
- ATG2 (Atg2p)
- ATG15 (triglyceride lipase ATG15)
- ATG18 (phosphoinositide binding protein ATG18)
- ATG21 (Atg21p)
- ATG16 (Atg16p)
- OSH3 (oxysterol-binding protein related protein OSH3)
- SNX4 (Snx4p)
- VPS41 (Vps41p)
- OSH6 (oxysterol-binding protein OSH6)
- GTR2 (Gtr2p)
- ATG10 (E2-like conjugating enzyme)
- ATG5 (Atg5p)
- ATG3 (Atg3p)
- OSH7 (oxysterol-binding protein related protein OSH7)
- SHP1 (protein phosphatase regulator SHP1)
- CDC48 (AAA family ATPase CDC48)
- MEH1 (Meh1p)
- VAM3 (SNAP receptor VAM3)
- ATG31 (Atg31p)
- ATG29 (Atg29p)
- VTC2 (vacuolar transporter chaperone)
- ATG8 (ubiquitin-like protein ATG8)
- OSH2 (oxysterol-binding protein related protein OSH2)
- YPT7 (Rab family GTPase YPT7)
- NVJ1 (Nvj1p)
- VAC8 (protein anchor VAC8)
- CMD1 (calmodulin)
- VTC4 (Vtc4p)
- ATG4 (cysteine protease ATG4)
- ATG9 (autophagy protein ATG9)
